triazolam CTD 00006926
Homo sapiens, Enrichr library DSigDB

Set type: genes related to a drug: targets, kinase assay hits, perturbation signatures and literature links
Resource: http://tanlab.ucdenver.edu/DSigDB/DSigDBv1.0/

Genes (12):
BAZ2B, BRD2, BRD3, BRD4, BRDT, CREBBP, CYP3A4, ESR1, KAT2B, PBRM1, SLC22A2, SLC22A6
